Action myoclonus
Homo sapiens, Human Phenotype Ontology gene annotations

A type of myoclonus (arrhythmic muscular jerking) that is induced by voluntary movement. It is made worse by attempts at precise or coordinated movement (intention myoclonus) and may also be provoked by certain sensory stimuli.

Identifier: HP:0034360
Parent terms: is a Myoclonus

Genes with this phenotype in their diseases (4):
- NOL3 (nucleolar protein 3): myoclonus, familial, 1 (OMIM:614937, 11/11)
- CERS1 (ceramide synthase 1): progressive myoclonic epilepsy type 8 (OMIM:616230, 5/5)
- LMNB2 (lamin B2): progressive myoclonic epilepsy type 9 (OMIM:616540, 1/2)
- COG8 (component of oligomeric golgi complex 8): COG8-congenital disorder of glycosylation (OMIM:611182, 1/3)
